GO term: positive regulation of pre-miRNA processing
Species: Rattus norvegicus
Database: Gene Ontology annotations
Description: Any process that activates or increases the frequency, rate or extent of pre-microRNA processing.
Identifier: GO:2000633
Synonyms: positive regulation of miRNA maturation; positive regulation of pre-microRNA processing
Parent terms: is a positive regulation of miRNA processing; is a regulation of pre-miRNA processing
Regulates: positively regulates pre-miRNA processing
Aspect: biological process
Evidence codes: IEA electronic annotation; ISO sequence orthology; ISS sequence or structural similarity

Genes annotated directly (2):
- Dgcr8 (DGCR8 microprocessor complex subunit): involved in, IEA; ISO
- Trub1 (TruB pseudouridine synthase family member 1): involved in, ISS; ISO
